# regulation of pigment cell differentiation

Organism: Homo sapiens
Source: Harmonizome dataset GO Biological Process Annotations 2015
Set type: biological process

Any process that modulates the frequency, rate or extent of pigmented cell differentiation. (Gene Ontology, GO_0050932)

Genes (9):
- BLOC1S5 (biogenesis of lysosomal organelles complex 1 subunit 5)
- GNAQ (G protein subunit alpha q)
- GNA11 (G protein subunit alpha 11)
- BLOC1S6 (biogenesis of lysosomal organelles complex 1 subunit 6)
- ZEB2 (zinc finger E-box binding homeobox 2)
- ADAMTS20 (ADAM metallopeptidase with thrombospondin type 1 motif 20)
- KITLG (KIT ligand)
- ADAMTS9 (ADAM metallopeptidase with thrombospondin type 1 motif 9)
- BCL2 (BCL2 apoptosis regulator)

Link: http://amigo.geneontology.org/amigo/term/GO:0050932
